# cerebral lobe

Organism: Homo sapiens
Source: TISSUES (Jensen lab), knowledge channel; confidence from 1 to 5
Aspect: BrendaTissueOBO

The well defined areas of the cerebral cortex, demarcated by fissures, sulci, and arbitrary lines, including the frontal, temporal, parietal, and occipital lobes.

Genes annotated directly: confidence 4, UniProtKB-RC (1113):
AAGAB, AARSD1, ABCB8, ABCG2, ABCG4, ABHD13, ABLIM2, ABR, ABTB3, ACAP3, ACAT2, ACES_HUMAN, ACLY, ACOT7, ACP1, ACSF2, ACTR3B, ACVR2A, ADAR, ADCY2, ADCYAP1R1, ADD1, ADGRA2, ADGRV1, ADH4,
ADIPOR2, ADORA1, ADORA2A, ADRA1A, ADRA1D, AFDN, AFTPH, AGBL4, AGPAT5, AGTPBP1, AHCYL2, AIF1L, AIFM2, AKAP13, AKAP6, AKAP7, ALDH18A1, ALDH1L1, ALDH4A1, ALDH6A1, ALDH7A1, ALPL, AMIGO1, AMZ2, ANAPC4,
ANK3, ANKRD28, ANKRD34A, ANKS1B, ANO3, ANXA6, AP3B2, AP3S2, APP, ARAP3, ARB2A, ARFGAP2, ARG2, ARHGAP21, ARHGAP33, ARHGAP36, ARHGAP44, ARHGEF28, ARHGEF3, ARHGEF7, ARHGEF9, ARID4B, ARL13B, ARL8B, ARMC6,
ARNT2, ARPP19, ARPP21, ASB8, ASIC2, ASPH, ASPHD2, ATG14, ATG2A, ATOH8, ATOSB, ATP10B, ATP13A2, ATP13A4, ATP6V0A1, ATP6V1A, ATP6V1B2, ATP8A2, ATRNL1, ATXN10, ATXN2L, ATXN7L3, B3GALT2, BACC1, BAIAP3,
BBS10, BCAS1, BCKDHB, BCLAF3, BCOR, BCORL1, BEGAIN, BEST1, BLMH, BLTP1, BLTP2, BMP8B, BMPER, BRF1, BRF2, BRINP3, BRK1, BRSK2, BTBD10, BTBD7, BTD, BTN3A1, BUD13, C14orf132, C1QTNF8,
C1QTNF9, C1QTNF9B, C2CD4C, C2CD5, C9orf72, CA10, CACNA1A, CACNA1C, CACNA1E, CACNB1, CACNB4, CADM2, CADM4, CADPS, CALB1, CALCR, CALD1, CAMKK1, CAMKK2, CAMTA2, CAP2, CAPN15, CAPN5, CAPZA2, CARM1,
CARNS1, CASQ2, CBFA2T2, CBR1, CCAR2, CCDC3, CCDC88A, CCKBR, CCN3, CCNL2, CCNO, CCSER2, CCT2, CD164, CD47, CD55, CD99L2, CDC42, CDC50A, CDH1, CDIP1, CDK18, CDK5R2, CDK5RAP2, CDKL2,
CELF6, CEP44, CES4A, CES5A, CFAP91, CGN, CHD6, CHIC1, CHID1, CHML, CHMP3, CHMP5, CHN1, CHRFAM7A, CHRNA4, CHRNA7, CHRNB2, CINP, CISD3, CKMT1A, CKMT1B, CLCN6, CLDND1, CLIC6, CLK1,
CLSTN1, CLTA, CMKLR2, CMSS1, CMTM8, CNIH4, CNN3, CNNM1, CNNM3, CNOT12, CNR1, CNTN1, COMMD1, COPB1, COPS3, CORO2B, COX4I1, COX7A2, CPE, CPEB4, CPED1, CPNE8, CREBZF, CREG2, CRELD1,
CRHBP, CRHR1, CRHR2, CRTC1, CSAD, CSTPP1, CTNNA1, CTNNA2, CTNNB1, CTXN2, CUL9, CX3CR1, CYCS, CYFIP2, CYP26B1, CYP46A1, CYP7B1, D2HGDH, DAOA, DAPK1, DBNDD1, DCLK1, DCLK2, DDB1, DDI2,
DDX17, DDX23, DDX3X, DDX41, DENND1A, DENND5A, DEPDC4, DGCR6L, DGKH, DHX29, DKFZP761J1410, DMAC2L, DMTN, DNAAF5, DNAH6, DNAJA1, DNAJA2, DNAJC24, DNAJC5, DNER, DNM1L, DOP1A, DPF1, DPP10, DPP6,
DPYSL5, DRC1, DRC8, DRD5, DST, DTNA, E5RGE8_HUMAN, E7EPS1_HUMAN, E9PPC7_HUMAN, ECPAS, EEF1A2, EFS, EGLN1, EHD3, EIF2AK1, EIF3F, EIF5A, ELAC2, ELAVL3, ELK1, ELMOD1, ELOA, ELOVL7, ELP1, ELP3,
ELP5, EMC1, EML4, EMX2, ENC1, ENKUR, ENTPD5, ENTPD6, ENTREP2, ENTREP3, ENY2, EPB41L1, EPHA4, ERBB3, ERCC6L2, ERMP1, ETV4, EVA1C, EXD1, EXD2, EXT2, EXTL2, EYA3, EZH1, F8,
FAAP20, FABP3, FAIM2, FAM107B, FAM169A, FAM171B, FAM20B, FAM234A, FAM234B, FAXDC2, FBXL4, FBXL5, FBXW11, FGD6, FGF12, FICD, FIP1L1, FLI1, FLII, FLRT1, FLYWCH1, FMNL2, FN1, FOLH1, FOXJ3,
FOXP2, FRA10AC1, FRAS1, FRMD4A, FRMPD2, FRMPD4, FRS2, FUT8, FXYD6, FYRD1, FYTTD1, GABARAP, GABARAPL2, GABBR2, GABRA2, GABRG1, GAL3ST4, GALNT17, GALNT2, GALR2, GAPT, GARNL3, GARS1, GCLC, GEM,
GEN1, GIN1, GK5, GLRB, GMFB, GNA12, GNA13, GNE, GNG7, GOLT1B, GON4L, GPBP1, GPI, GPR155, GPR17, GPR183, GPR61, GPR85, GPT2, GRAMD2A, GRIA1, GRIA3, GRIK4, GRIK5, GRIN1,
GSDME, GSKIP, GSN, GSTK1, GSTM5, GTF2H1, GTF3C3, GTPBP10, H2BC11, H2BC18, H3BMM0_HUMAN, HAAO, HACE1, HADHA, HAX1, HBS1L, HCFC2, HDAC10, HDX, HEATR5B, HECTD2, HERC3, HERC6, HIPK2, HLF,
HM13, HMGN3, HMGN4, HOGA1, HOMER1, HOMER2, HPCA, HPCAL4, HS6ST1, HS6ST2, HS6ST3, HSDL2, HSP90AB1, HSPA13, HSPBP1, HTR2C, HTR3A, HTR4, HTT, HYDIN, ICE1, ID2, ID3, IFI16, IFIT5,
IFNGR1, IFRD1, IFT22, IL13RA1, IL34, IMPA1, ING2, ING5, INPPL1, INTS3, INTU, IPO9, ITGA3, ITGA6, ITIH5, ITM2C, ITPKB, IWS1, JADE1, JAZF1, JMJD1C, KALRN, KCNAB1, KCNAB2, KCNC2,
KCNE4, KCNH2, KCNH6, KCNIP4, KCNJ13, KCNJ4, KCNJ6, KCNK4, KCNN2, KCNQ2, KCNT1, KCTD13, KDM2B, KDSR, KIAA0319L, KIF13B, KIF16B, KIF19, KIF1A, KIF1C, KIF22, KIF5A, KIF6, KITLG, KL,
KLC4, KLF10, KLF3, KLHDC1, KLHL21, KLHL9, KLK11, KLK7, KLK8, L3MBTL2, LARP6, LARS1, LCP1, LDLR, LDLRAD2, LEF1, LGALS8, LGI3, LHFPL1, LHFPL5, LHFPL6, LHX6, LINGO1, LMBR1, LMCD1,
LMO3, LONRF2, LOXL1, LPAR1, LPCAT1, LPIN1, LRP2BP, LRPPRC, LRRC49, LRRC4B, LRRC4C, LRRC7, LRRC70, LRRN3, LRTM2, LSR, LYPD6, LZTS2, MAD1L1, MAML2, MAMLD1, MAP1LC3A, MAP1S, MAP3K5, MAP7,
MAP7D1, MAP9, MAPK10, MAPK9, MAPRE2, MAT2B, MB21D2, MBD6, MBP, MCF2L, ME3, MECR, MEF2A, MEIS3, MFAP3L, MFSD8, MIB1, MITD1, MKKS, MLANA, MLC1, MMGT1, MOGS, MON2, MOSPD2,
MPDZ, MPP1, MPP2, MPP7, MRAP2, MRAS, MRFAP1L1, MRO, MRPL50, MRTFB, MSL3, MSTO1, MTCH2, MTHFD1, MTMR7, MTMR9, MTNR1A, MTREX, MTRF1, MTURN, MXI1, MYBBP1A, MYBPC1, MYCT1, MYH11,
MYLK, MYO16, MYO18A, MYRIP, N4BP3, NAP1L6P, NAPB, NARS1, NCEH1, NCOA7, NDNF, NDOR1, NDRG2, NDRG4, NDUFAF4, NDUFS1, NDUFS3, NEGR1, NEIL2, NEK4, NEK6, NELL1, NELL2, NEMP1, NEUROD6,
NFASC, NFIB, NFKB1, NIM1K, NIPA1, NISCH, NKPD1, NLK, NMRK1, NOG, NOL9, NOS3, NOVA1, NPAT, NPNT, NPTX1, NPY2R, NPY5R, NQO1, NR1D2, NRCAM, NRG1, NRIP2, NSD2, NT5C2,
NT5DC1, NT5M, NTRK2, NUAK1, NUDT12, NUDT3, NUP153, NUP93, NWD1, NXPE3, OLA1, OLFM3, OLIG2, OPALIN, OPCML, OR7A5, ORC4, OSBPL8, OTUD5, OTUD6B, P2RY13, P4HTM, PACS2, PACSIN1, PAFAH1B1,
PAK6, PALM2AKAP2, PAPLN, PAQR6, PARG, PARP3, PARP9, PARS2, PCDH10, PCDH17, PCDH19, PCDH20, PCDH9, PCNX4, PCP4, PCSK2, PCYT1B, PDE2A, PDE4B, PDE4DIP, PDE6B, PDE8A, PDE8B, PDIA6, PDP1,
PDPR, PDYN, PEG3, PELI3, PEX1, PEX5L, PGPEP1, PHACTR1, PHACTR3, PHC3, PHF14, PHF2, PHF24, PHIP, PHKA2, PHLPP2, PHYHD1, PHYHIPL, PI4K2A, PI4KA, PIAS1, PIGT, PIP4K2A, PIP5K1A, PIRT,
PITPNM3, PKD1L2, PKN1, PKP4, PLAAT3, PLCD1, PLCD3, PLD6, PLEKHA5, PLEKHB1, PLEKHH1, PLPPR3, PLS3, PLXNA4, PLXNB3, PMS2, PNMA5, PNPLA8, PORCN, PPFIA2, PPIH, PPIL2, PPIL4, PPM1F, PPM1K,
PPME1, PPP2R5A, PPP2R5C, PPP3CA, PPP4R3B, PRAF2, PRDM10, PREX1, PRICKLE4, PRKAR1B, PRKCB, PRKCD, PRKCG, PRKCZ, PRMT6, PRMT9, PRPF40A, PRRG1, PSD2, PSD4, PSMD9, PTER, PTGES3L-AARSD1, PTGS1, PTK2B,
PTPDC1, PTPN5, PTPN7, PTPRR, PUM1, PWWP3B, PYCR3, Q2LD45_HUMAN, QTRT1, R3HDM1, RAB14, RAB18, RAB24, RAB26, RAB27B, RAB40B, RAB6B, RAD52, RAN, RANBP10, RANBP2, RAP1B, RAP2A, RAPGEF4, RASGRF2,
RASGRP1, RASGRP2, RASSF8, RBBP6, RBM24, RBM25, RBM26, RDX, RFC5, RGL2, RGPD8, RGS18, RGS3, RGS4, RHOB, RHOBTB3, RHOT1, RHPN2, RIC3, RICTOR, RIPOR1, RMDN3, RNASEK, RNF111, RNF13,
RNF170, RNF20, RNF207, RNF208, RNPS1, RPE65, RPF1, RPH3A, RPL28, RPN1, RPRD1B, RPS6KC1, RRAGD, RRM2B, RRN3, RSPO3, RTP5, RUFY2, RXRA, RYR2, SAMD9L, SARAF, SASS6, SATB1, SCAMP5,
SCN3B, SCNN1D, SCRN1, SDCCAG8, SDHC, SEC22C, SEC23A, SEC31A, SEL1L3, SEMA4F, SEMA5B, SEPTIN2, SEPTIN3, SEPTIN4, SERPINA3, SERPINE2, SESN2, SETD2, SETD3, SETDB2, SETX, SG223_HUMAN, SGIP1, SGK1, SGSM3,
SH2D5, SH3BP5L, SH3D19, SH3TC2, SHANK1, SHISA5, SHOC2, SIAE, SIAH3, SIRT5, SKAP2, SLC13A3, SLC16A12, SLC16A3, SLC17A7, SLC1A4, SLC22A15, SLC25A23, SLC25A29, SLC26A4, SLC2A3, SLC30A3, SLC30A8, SLC35E3, SLC35F1,
SLC35F3, SLC37A3, SLC39A14, SLC3A1, SLC43A2, SLC4A10, SLC4A2, SLC4A3, SLC4A8, SLC60A1, SLC6A17, SLC6A7, SLC6A8, SLC7A10, SLC7A8, SLC9D1, SLCO1C1, SLCO2B1, SLCO4A1, SLF1, SLITRK1, SLITRK3, SMARCE1, SMC6, SMIM8,
SMN1, SMN2, SMOX, SNAP25, SNN, SNRPF, SNRPG, SNTG1, SOD2, SORD, SPAG16, SPHKAP, SPIDR, SPIN1, SPOCK1, SPOCK2, SRD5A1, SRPRA, STIM2, STK25, STKLD1, STMN4, STOX1, STRIP1, STT3A,
STUM, STXBP6, STYK1, SUCLG2, SULT1A1, SULT4A1, SUMO1, SUSD1, SVOP, SYBU, SYNDIG1, SYNPR, SYP, SYT1, SYT11, SYT3, SYVN1, TACO1, TAFA1, TAFA2, TAMM41, TANGO2, TAX1BP1, TBC1D1, TBC1D2,
TBCEL, TCAIM, TCF4, TDRD7, TENM2, TEPSIN, TESPA1, TFE3, TGFB1I1, THRA, THY1, TIGD6, TIMM44, TIMM9, TIPE3, TLE5, TLK1, TLR4, TMED10, TMEFF1, TMEM108, TMEM128, TMEM130, TMEM132C, TMEM132D,
TMEM144, TMEM158, TMEM214, TMEM220, TMEM223, TMEM255A, TMEM273, TMEM41B, TMEM47, TMIE, TMTC1, TMTC3, TMX1, TNFAIP1, TNK2, TNRC6B, TNS3, TOR1A, TP53BP2, TPD52, TPGS2, TPK1, TPM1, TPRG1L, TRAF5,
TRAFD1, TRMT10B, TRPM3, TSC2, TSPYL2, TSSK1B, TTC8, TTYH2, TVP23A, TYW1, UBA6, UBAP1, UBE2E1, UBE2J2, UBE2W, UBP1, UBQLN2, UCK1, UGT2A1, ULK3, UNC5B, UPRT, USP12, USP16, USP34,
USP43, USP54, VAMP7, VEZT, VPS37C, VPS45, VPS8, VWA8, WDR36, WEE1, WFS1, WSB2, WTAP, WWC3, WWTR1, XPC, XPO1, YAF2, YIPF1, YWHAZ, ZBTB18, ZBTB33, ZC3H12B, ZC3H6, ZCCHC9,
ZDBF2, ZDHHC8, ZDHHC9, ZFP62, ZFP82, ZFP90, ZMIZ2, ZMYND11, ZMYND8, ZNF133, ZNF138, ZNF180, ZNF2, ZNF211, ZNF212, ZNF23, ZNF25, ZNF322, ZNF329, ZNF346, ZNF354B, ZNF41, ZNF48, ZNF506, ZNF540,
ZNF569, ZNF600, ZNF611, ZNF618, ZNF620, ZNF649, ZNF662, ZNF664, ZNF708, ZNF710, ZNF721, ZNF839, ZSCAN18

Identifier: BTO:0000445
Parent terms: part of cerebral cortex
Child terms with annotated genes: occipital lobe (1); frontal lobe (29); temporal lobe (1092)
